# NCIH1975

Organism: Homo sapiens
Source: Harmonizome dataset Achilles Cell Line Gene Essentiality Profiles
Set type: cell line
Association: gene-cell line associations by sensitivity of cell line to gene knockdown
Measurement: relative cell proliferation

Increased fitness (142):
PSMA3, SLC17A4, PRPF3, KCNJ6, SEM1, FUBP3, LMNA, HOXC10, IRF2BP2, GGPS1, RBM8A, GGTLC1, SLC16A4, ADRB2, HOMEZ, GPX1, ESM1, LUC7L, EXOSC9, RASL11B, PSMB5, MLEC, GYS2, LMNB1, MYO3A,
CSK, EGR1, E4F1, ATPAF2, FOXD2, AURKB, PKN1, CISH, FBXL19, FBXL5, SFSWAP, REEP6, GALNTL5, NIT1, LAPTM4A, PTPN12, PLK2, LBP, MAP2K3, SLC6A9, HOXB6, NUP205, TPM2, TAS2R1, NUDT1,
RBM39, FOXA3, ADARB2, RPS9, CD7, AKAP8, SLC28A3, GFOD2, ZNF217, TWIST1, MDM4, SFN, SKIL, TAS1R1, ADH6, H3C7, SLC41A1, PRPH2, EIF3G, CHRM4, GPR27, TTF2, PRODH, WDSUB1, FAHD1,
ONECUT2, INA, CCNG1, CHRNA4, DNM1P46, ZIK1, FOXD3, PTGR3, SIX6, ATP6V1B1, SLC7A1, BRD8, HBD, THRA, ITGA6, LEFTY2, NUP93, CCNK, ESRRA, TACC3, HCN3, EPAS1, SREBF1, RPS18, RBBP6,
FOXP2, SF3A1, IGF2R, FKBP1A, CABP5, PTPRCAP, LBX1, IARS2, RPS14, TSC22D2, ACOX3, SALL1, SERHL2, PSMB1, IK, DDIT4, EIF2AK1, ATP13A2, FLG2, GGT1, SYNRG, AK1, RPN1, HASPIN, COL5A2,
NUCB1, TUBB4A, FAU, C6orf118, GPR142, NELL1, NAA38, TUBB, PPA1, PIK3CB, LSM4, ATRX, ATG4C, CYP2W1, MAST4, VPREB1, ABHD10

Decreased fitness (144):
NCR1, TNS1, ADRA2A, SORCS3, POFUT2, ARHGAP17, TM9SF2, RAD9A, DPYD, WFDC5, P2RX4, ZNF417, RPS6KC1, SHC1, SLC16A6, SORBS1, TMPO, IFNA16, ICAM5, GNA11, STK38L, PIP4K2C, IL20, DUXA, KCTD10,
GPR35, COL13A1, KCNH8, FBP2, PON2, CLDN3, MYO1A, PTENP1, SLC14A2, OR52B2, R3HDM2, NECTIN4, SPINK1, DGCR2, PPM1D, C11orf24, ADI1, PTEN, UGCG, WNT9B, LUZP4, SPHK1, LAMA2, RBP5, GNA14,
ZNF579, ATXN7, HS3ST5, TMEFF2, WNT4, GABRQ, CAPN11, TNFRSF8, KHSRP, UBAP2, AK8, PTDSS2, RASSF3, PKN3, GAMT, RC3H2, NLRP3, PCDHGB1, SLC15A2, EGLN1, ELAC1, GALR2, SFTPB, OGFR, GPR146,
MYH7, FLT1, PCSK9, ATP5MC3, HNRNPA3, IL1RN, MAP2, STK32A, CLEC4F, PVR, MAST2, SV2B, ZNF433, OR10R2, STYX, NUAK1, DCLRE1B, ABAT, BNC2, INSRR, GPX5, TMPRSS11B, PLCB3, CLNS1A, STRADA,
TSTD2, ZNF688, WNT1, ADCY3, DDX50, SKI, PPM1M, SGPP2, PDE6C, KDM3A, EXOSC4, UBR1, AEBP1, AP3D1, SNAPIN, MAGI1, GPR174, SDR9C7, CXCR2, MMP23A, CXCR1, ERCC6, ZNF449, OR2L3, RAPH1,
MAPK9, ZNF345, ADAMTS3, ELMO3, ZNF587, SELE, FCGR1A, ALDH3B2, ABCA7, ATP8B1, ABCA6, PPP2R2D, APOC3, PRKCI, FXYD2, APLP1, VPS26A, ZNF124, SOD1
